# SYNDROMIC INTELLECTUAL DISABILITY

Organism: Homo sapiens
Source: Enrichr library Jensen DISEASES Curated 2025
Set type: genes associated with a disease
Resource: http://diseases.jensenlab.org/

Genes (10):
AFF2 ARX DNMT3A MECP2 PHF8 PQBP1 PRPS1 SLC9A6 SMS UBE3B
